Organism: Rattus norvegicus
Source: Alliance of Genome Resources disease annotations
Evidence codes: IEA electronic annotation

Associated genes (1):
- Mbtps1 (membrane-bound transcription factor peptidase, site 1): implicated via orthology, IEA based on MBTPS1 (Hsa)

Disease: cataract, alopecia, oral mucosal disorder, and psoriasis-like syndrome
A syndrome characterized by early-onset lens cataract, generalized nonscarring alopecia, oral mucosal disorder, and severe psoriasiform skin lesions affecting the scalp, facial, inguinal region, buttocks and lower extremities that has material basis in compound heterozygous mutation in the MBTPS1 gene on chromosome 1p21.
Identifier: DOID:0070789
Synonyms: CAOP; CAOP syndrome
Parent terms: is a autosomal recessive disease; is a syndrome
